# decreased protein level during cellular response to oxidative stress

Organism: Schizosaccharomyces pombe
Source: PomBase single-locus phenotype annotations

A cell phenotype observed in the vegetative growth phase of the life cycle in which the amount of protein measured in a cell during a cellular response to oxidative stress is lower than normal. Total protein or a specific protein may be affected.

Genes whose perturbation gives this phenotype (1):
- cpc2 (40S ribosomal protein RACK1): cpc2delta (deletion, Western blot assay) PMID:19625445

Identifier: FYPO:0007523
Synonyms: decreased protein accumulation during cellular response to oxidative stress; decreased protein level during cellular response to oxidative stress during vegetative growth; reduced protein level during cellular response to oxidative stress
Parent terms: is a decreased protein level during vegetative growth
